GO term: chloramphenicol O-acetyltransferase activity
Species: Homo sapiens
Database: Gene Ontology annotations
Description: Catalysis of the reaction: chloramphenicol + acetyl-CoA = chloramphenicol 3-acetate + CoA.
Identifier: GO:0008811
Parent terms: is a O-acetyltransferase activity
Aspect: molecular function
Evidence codes: IMP mutant phenotype

Genes annotated directly (1):
- IFNB1 (interferon beta 1): enables, IMP PMID:19176627
